preaxial polydactyly II
Homo sapiens, Alliance of Genome Resources disease annotations

A polydactyly characterized by the presence of 3 phalanges within the thumb that has material basis in heterozygous mutation in the ZRS, a regulatory element of SHH, on chromosome 7q36.

Identifier: DOID:0060986
Synonyms: polydactyly of a triphalangeal thumb; POLYDACTYLY OF TRIPHALANGEAL THUMB; PPD2; TPT; TPT-PS syndrome; triphalangeal thumb with polydactyly
Parent terms: is a autosomal dominant disease; is a Congenital Foot Deformities; is a Preaxial Polydactyly
Evidence codes: IAGP association of genotype and phenotype

Associated genes (2):
- LMBR1 (limb development membrane protein 1): implicated, IAGP
- SHH (sonic hedgehog signaling molecule): implicated, IAGP PMID:18463159; IAGP PMID:20569257; IAGP PMID:18417549
